microRNA set: B cell lineage commitment
Species: Mus musculus
Database: miEAA, miRPathDB GO Biological process mature

microRNAs (1):
- mmu-miR-3078-5p
